microRNA set: mir-6129
Organism: Homo sapiens
Source: miEAA, miRBase Family precursor

microRNAs (1):
hsa-mir-6129
